Gene set: FTC-133
Species: Homo sapiens
Database: Harmonizome dataset COSMIC Cell Line Gene CNV Profiles
Description: Human thyroid carcinoma cell line; obtained from a lymph node metastasis of a follicular thyroid carcinoma from a 42-year-old male. (BRENDA Tissue and Enzyme Source Ontology, BTO_0001889)
Set type: cell line
Association: gene-cell line associations by copy number variation of gene across cell lines
Measurement: copy number variation by microarray

Low copy number (4):
RHD, LCE1E, KRT16P1, TEK
